ZNF781 (zinc finger protein 781 (pseudogene))
Homo sapiens, ChEA3 tissue library, endocrine glands

Content: genes co-expressed with the factor in samples of this tissue

Co-expressed genes (300):
RP11-562I5.2, RBM17P4, CELA3A, MRPL42P4, RP5-1065J22.2, FAM197Y6, PRDM13, MTCO1P1, RP11-24C14.1, HNRNPA1P32, DUX4L29, RP11-33E24.3, RP11-112N19.1, TRIM51HP, RP11-402G3.4, LSM3P4, CCDC54, HMGN1P11, THUMPD3P1, RP3-378P9.2, OR5B1P, RP11-438N5.2, RPS16P8, C1QBPP1, RPS20P32,
RPL23P4, TUBAP4, CTD-2060C23.1, RP11-539G18.1, RP11-51L5.3, CYCSP11, RPL7AP23, RP11-485M7.1, MRPS21P1, RP11-185N2.1, RP4-580O19.2, PSMD12P1, GAS2L1P2, AC006483.5, AC068657.2, OR7A5, RP11-156F23.2, RP11-397G5.2, TGIF1P1, RP11-237P21.1, RPL22P19, PHB1P21, RP11-77O7.1, RP11-579O24.1, CCT6P4,
HNRNPA1P72, HNRNPA1P37, RP11-487I5.4, CTC-273B12.7, HNRNPA1P11, WBP11P1, RPS15AP9, RP11-599J14.2, RP4-595K12.1, BTF3P10, ABT1P1, RP11-45P22.2, RP11-719K4.3, CTD-2312P21.1, RP4-738P11.3, RP11-30K9.7, RPS15AP24, SETP7, RP4-728D4.3, RP11-365O16.5, YWHAEP1, AC096775.2, FBLL1, DYNC1I2P1, CTAGE10P,
RP11-452K20.1, RP13-824C8.2, HMGN1P10, AC067945.3, ZNF511-PRAP1, RPSAP43, MUCL3, MYT1, AC098828.3, HNRNPA1P20, RP11-690G19.4, DUX4L28, PGPEP1L, PSMB11, RP11-317B17.3, RP3-425P12.4, RP11-77K12.7, TTC9B, RP11-19G24.1, MTND2P5, RP11-377D9.1, RP4-673D20.6, RPL9P5, RP11-90H3.2, RPL21P132,
DUX4L9, AP000568.2, HNRNPH1P3, RP3-486D24.1, RPSAP1, RPL7AP33, CTB-47B8.5, AC087163.2, HNRNPA1P36, TUBB8P5, CFAP90, EIF4A1P1, AFG1L, TUBB4BP7, GSTA11P, RP1-308E4.1, HAUS7, SERBP1P1, RP1-303A1.1, RP5-875O13.7, ATP5PBP7, MAP3K7CL, HSP90B2P, RPL7AP7, MUC12,
GPR75-ASB3, CTAGE1, ATP5PBP6, RPS26P4, RPS26P34, HNRNPCL1, RP11-329J18.4, PRKAG3, AC002543.2, CDK15, MYL3, RP4-597J3.1, CTAGE16P, RP11-421N8.1, RAC1P4, CICP12, RPS7P6, TCEANC, DYNLL1P3, HNRNPCP10, CTD-2651B20.2, RP11-301G21.1, PRCD, NPM1P50, KLF2P2,
ARPC3P5, CTD-3066C23.1, TPT1P1, RP11-730A19.7, RP11-1085N6.1, EEF1A1P26, RP11-288G3.4, LDLRAD1, JMJD7, GNG13, RP11-1046B16.1, RP11-147I3.1, NLRP9, HNRNPA1P43, RPL21P11, GMPSP1, MTCYBP7, BTF3P8, BOLA1, HNRNPA1P50, RP11-481E4.1, RPL21P120, RPL21P107, ANXA2P2, GYG1P1,
EIF2S2P5, RPL7P59, RPL21P50, CLDN22, RP11-252I14.1, HNRNPA3P8, RP13-15M17.1, HNRNPA1P30, RP3-340B19.2, RP11-179H18.5, RP11-62H7.3, GLI2, RPL5P15, RP11-62H7.2, ANXA2P1, HSPD1P9, SPINK13, RP11-43D4.2, RPL21P127, RP11-91A18.1, RPL21P17, HMGB1P20, AC024937.4, EIF2S2P3, SLC52A3,
ANP32AP1, RPS4XP21, RGSL1, RPS4XP3, IL9R, RP11-613C6.4, RP4-682E18.1, RPS26P8, RP11-109L13.1, CYP2U1, RPL12P11, RPL34P33, MTCO2P22, ANKRD22, RP11-558O12.1, STMN1P1, RP11-465N4.2, AC093142.2, RP13-512J5.1, WDR4, HNRNPCP3, RWDD4P2, FUOM, RP4-641G12.4, AC005522.6,
ATP5MFP3, RPS12P21, RWDD4P1, RPL23AP75, RP11-366L18.1, FAM133DP, RPL7P52, RP11-200A13.2, C17orf58, H2BC16P, RP11-534L20.4, HNRNPA1P13, HAND2, GNG10, UTS2, ZG16, ZNF449, RP11-312J18.3, VWC2, ZNF729, SLC10A7, RP11-403P14.1, RP11-463O9.1, AFF2, ACTG1P4,
DRC5, C5orf22, NPM1P46, C6orf136, RP1-4G17.5, RPL12P33, PSTK, SMIM22, TGM5, HNRNPKP3, PHB1P9, CACNA2D2, RPS7P7, CTC-470C15.1, RP11-546B8.5, NECAB2, CTD-3193K9.1, HNRNPA1P63, RPL9P28, TENM2, EIF3EP1, WT1, SSR4P1, RP4-612C19.1, RP11-641C17.2,
PSMD4P1, RPL7P37, CTD-2063L20.1, RP4-539M6.19, RP11-553P9.1, RP11-166B14.1, RPL12P12, TPI1P4, HNRNPA1P69, DCAF4, ATF7IP2, RPS2P24, HDDC2, FAM178B, LSM3P3, ZSCAN9, RP11-492M23.2, PLA2G10, FARS2, EEF1A1P32, TATDN2P2, FKBP1B, AC006539.2, FGFBP3, RPL13AP17
